# inner mitochondrial membrane organization

Organism: Schizosaccharomyces pombe
Source: Gene Ontology annotations
Aspect: biological process
Evidence codes: IBA biological aspect of ancestor; TAS traceable author statement

A process that is carried out at the cellular level which results in the assembly, arrangement of constituent parts, or disassembly of the mitochondrial inner membrane.

Genes annotated directly (2):
- she9 (protein She9): involved in, IBA
- phb1 (prohibitin Phb1): involved in, TAS PMID:19221197

Further genes annotated to more specific terms (31):
- tom22 (TOM complex subunit Tom22)
- oxa102 (translocase Oxa101)
- tim21 (TIM23 translocase complex subunit Tim21)
- mib1 (DNAJC11 family protein)
- mmc1 (protein Mmc1)
- mic10 (MICOS complex subunit mic10)
- bcs1 (iron-sulfur protein assembly ATPase)
- tim8 (TIM22 inner membrane protein import complex subunit Tim8)
- tim54 (TIM22 inner membrane protein import complex subunit Tim54)
- cox18 (protein Cox18)
- tim50 (TIM23 translocase complex subunit Tim50)
- tom70 (TOM complex subunit Tom70)
- mgr2 (protein Mgr2)
- tom20 (TOM complex subunit Tom20)
- msp1 (dynamin family GTPase Msp1)
- sdh3 (succinate dehydrogenase cytochrome B subunit)
- tim9 (Tim9-Tim10 complex subunit Tim9)
- oxa101 (translocase Oxa101)
- mic26 (protein Mic26)
- tom7 (mitochondrial TOM complex subunit Tom7)
- mba1 (respiratory complex assembly protein)
- tim17 (TIM23 translocase complex subunit Tim17)
- tom40 (TOM complex subunit Tom40)
- tom5 (TOM complex subunit Tom5)
- mic19 (protein Mic19)
- tim22 (TIM22 inner membrane protein import complex subunit Tim22)
- tim13 (TIM22 inner membrane protein import complex subunit Tim13)
- mic60 (MICOS complex subunit Mic60)
- tim10 (Tim9-Tim10 complex subunit Tim10)
- tom6 (uncharacterized protein)
- tim23 (TIM23 translocase complex subunit Tim23)

Identifier: GO:0007007
Synonyms: inner mitochondrial membrane organisation; mitochondrial inner membrane organization
Parent terms: is a mitochondrial membrane organization
Child terms with annotated genes: protein insertion into mitochondrial inner membrane from matrix (5); cristae formation (6); protein insertion into mitochondrial inner membrane (19); mitochondrial inner membrane fusion (1)
